Organism: Homo sapiens
Source: Enrichr library DisGeNET
Set type: genes associated with a disease
Resource: https://www.disgenet.org

Genes (15):
ABCC9 ADAMTS10 AMER1 ARSB ATP7A COL11A1 COL11A2 FBN1 GNPTAB KCNJ8 PTDSS1 SERPINH1 SETBP1 SMAD4 SOST

Set: Broad ribs
